# Spinal ataxia

Organism: Homo sapiens
Source: Enrichr library DisGeNET
Set type: genes associated with a disease
Resource: https://www.disgenet.org

Genes (9):
EGR2, FLVCR1, GPI, MPZ, PIEZO2, PMP22, PRX, RNF170, TWNK
